Transcription factor: HOXD1 (homeobox D1)
Species: Homo sapiens
Database: ChEA3 tissue library, other lower GI
Content: genes co-expressed with the factor in samples of this tissue

Co-expressed genes (300):
SLC22A23, MUC2, PITX2, GUCA2A, SIPA1L3, CNNM4, SLC8A3, PADI2, HEPACAM2, PLXNA2, SHISA7, ATOH1, ATP9A, WSCD2, CDHR1, PLEKHA6, KCNJ9, SOX10, REG4, NGB, SLC27A2, PRIMA1, INAVA, IL22RA1, SCGN,
VEGFD, NHSL1, GPA33, HMX3, CDX2, CHDH, SATB2, MYO1D, ST14, NOL4L, LRTM2, KIF1A, TMIGD1, FMO1, ACTN4, SUSD6, SLC10A2, AKAP1, ERBB3, MTMR11, FGF19, BCAS1, XPNPEP2, MTCO1P40, PIK3C2B,
SLC13A1, YBX1, SEMA6A, MYRF, DPEP1, ANPEP, PTK2B, NKX2-3, ARHGEF10L, FRZB, GCG, PLP1, SYT13, RAP1GAP, KLHDC8A, RP11-834C11.12, ITM2C, NDRG1, SYNPO, GRIK4, ACHE, CMIP, CPLX2, PTPRF, C2orf72,
GATA6, RP3-422G23.4, KLF4, LGALS2, TMEM45B, CEBPG, PLEKHG6, NEURL1, NEURL1B, ACTL6B, LRP5, MCF2L, MUC17, ABR, NUAK2, MMP15, SLC9A3, TMEM164, KCNB2, CGN, ACSS1, LGALS4, ELF4, SLC18A3, ALDH18A1,
IRF2BP2, BRPF3, GOLIM4, FOXA1, TSPAN3, TUBB2B, TRAF3, MARCHF8, TLE3, FZD7, LAMC2, IGSF9B, SLC6A15, GABRG2, CDHR5, ANKH, B3GNT3, NXPE1, LRATD1, EPCAM, GAL3ST3, VIPR1, NHSL3, SLC7A9, GALNT5,
AMN, TINAG, GALNT12, CHMP4B, SLC39A5, POF1B, GSTA1, PRPH, IGSF3, URAD, TFF3, SLC17A4, RP11-807H22.6, TTC22, NRARP, RIMS3, NEDD4L, CNNM3, MAPK13, DUSP5, SEMA4G, CHAT, MICAL3, HMX2, RTN1,
PTTG1IP, SORL1, MEP1A, PPIAP14, SORBS1, FARP2, ABLIM1, ANO7, FA2H, KIAA1671, LASP1, GNA11, MAB21L2, HHLA2, PHOX2A, ISX, ACVR1B, KLF5, CHGA, SOX9, CAMK2N1, ATP1A3, VIL1, NR3C2, CDC42EP5,
CNOT6LP1, CLDN2, MUC3A, ADGRB1, SLC6A18, RP11-434H6.2, CMTM4, DSCAML1, ZG16, CLIC5, TPM1, CRACD, NCAM1, SPINT2, HRH3, MNX1, TPH1, ERBB2, FGFR4, PRAG1, VAV3, FNDC9, PCDHAC2, SPOCK2, RP1-186E20.1,
NEO1, LDHAP4, TMEM176A, HNF4A, ARHGEF18, RPSAP44, MINK1, KBTBD11, AMACR, CLDN9, IFNLR1, HOXC6, ELAVL3, RLBP1, CHAD, ANKRD27, HES4, FGFR3, RET, FOXA3, TMEM176B, SNRNP200, PAPSS2, CELF3, FHL1,
GRIK3, PRR5L, KCNQ5, USH1C, ARHGAP27, BMP3, RBMXP2, EEF1A1P11, TAGLN3, SOWAHA, MYH14, ZDHHC3, TSPAN2, FTH1P20, HEPH, SPTBN1, SLCO2B1, ST6GAL1, MYO18A, PRODH, TRBV5-4, NSG2, RIMS4, RP11-554D14.4, CYP2B6,
CPO, OPTN, SLC8A2, DLX2, RAPGEF1, PIRT, VSTM2A, MFN2, SLITRK3, AC090774.2, ITGA3, LONRF2P1, REPIN1, RP11-364M6.1, INSM1, TJP2, LIPH, GFRA3, LMTK2, CTC-432M15.3, ITGB4, IGFBPL1, RP4-641G12.4, RALGDS, OR2W3,
G6PC1, SOSTDC1, GNB1, SLC6A7, RP4-659I19.1, HOXC9, EPHB2, KRT8, CLCA1, DSP, MYO7B, CEP170B, WFDC10A, COL17A1, GPRC5A, SMAD7, FOXR2, SLC36A1, SNRPD2P2, AC007325.2, FLNB, CERK, KCNQ4, PCSK1, PPP1R12B
